Organism: Homo sapiens
Source: Harmonizome dataset GO Biological Process Annotations 2015
Set type: biological process

Genes (210):
ANAPC1, ANAPC10, ANAPC11, ANAPC2, ANAPC4, ANAPC5, ANAPC7, APC, ATM, AURKA, AURKAIP1, AURKB, BCL2, BMP4, BMP7, BRCA1, BRD7, BUB1, BUB1B, BUB3, CASP2, CCND1, CCNF, CCNK, CDC16,
CDC20, CDC23, CDC26, CDC27, CDC5L, CDC73, CDK2, CDK4, CDK5RAP2, CDK9, CDKN1A, CDKN1B, CDKN2B, CENPF, CHEK1, CHEK2, CHMP2A, CHMP4C, CLSPN, COP1, CRADD, CSNK2A1, CSNK2A2, CTDSP1, CTDSP2,
CTDSPL, DAB2IP, DACT1, DDX39B, DMRT1, E2F7, E2F8, ESPL1, EZH2, FBXO31, FBXO43, FBXO5, FBXO7, FBXW7, FGF10, FGFR2, FGFR3, FHL1, FOXO4, GIGYF2, GML, GPER1, GPR15LG, GTSE1, HASPIN,
HMGN5, HORMAD1, HUS1, HUS1B, JADE1, KANK2, KLHL22, LIF, MACROH2A1, MAD1L1, MAD2L1, MAD2L2, MDM2, MDM4, MIF, MLXIPL, MOS, MRE11, MSH2, MTBP, MUC1, MYO16, NACC2, NAE1, NANOS2,
NME6, NPM1, NUBP1, OSM, OVOL1, PHOX2B, PIDD1, PKD2, PLK1, PML, PRKAR1A, PRKDC, PRMT2, PRPF19, PSMA1, PSMA2, PSMA3, PSMA4, PSMA5, PSMA6, PSMA7, PSMA8, PSMB1, PSMB10, PSMB11,
PSMB2, PSMB3, PSMB4, PSMB5, PSMB6, PSMB7, PSMB8, PSMB9, PSMC1, PSMC2, PSMC3, PSMC4, PSMC5, PSMC6, PSMD1, PSMD10, PSMD11, PSMD12, PSMD13, PSMD14, PSMD2, PSMD3, PSMD4, PSMD5, PSMD6,
PSMD7, PSMD8, PSMD9, PSME1, PSME2, PSME3, PSME4, PSMF1, PSMG2, PTEN, RAD1, RB1, RFWD3, RGCC, RPA2, RPS27A, RPS27L, RPS6KA2, SETMAR, SLFN11, SMARCA4, SMC1A, SMC3, SOX11, SOX4,
STAG2, STIL, STRA8, SUSD2, TERF1, TERF2, TEX14, TFAP4, THOC1, THOC5, TICRR, TMEM67, TOM1L1, TOM1L2, TP53, TP63, TP73, TPR, TRIAP1, TRIM37, TTK, UBA52, UBB, UBC, UBE2C,
UBE2D1, UBE2E1, USP47, VPS4A, WAPL, ZFYVE19, ZNF207, ZNF268, ZNF655, ZNHIT1

Gene list: negative regulation of cell cycle process
Any process that decreases the rate, frequency or extent of a cellular process that is involved in the progression of biochemical and morphological phases and events that occur in a cell during successive cell replication or nuclear replication events. (Gene Ontology, GO_0010948)
Link: http://amigo.geneontology.org/amigo/term/GO:0010948
